# tests

Organism: Homo sapiens
Source: Harmonizome dataset GeneRIF Biological Term Annotations
Set type: biological term
Association: gene-biological term associations from literature-supported statements describing functions of genes
Measurement: association by literature curation

Genes (127):
NF1, NPPB, ADH1B, CRIPTO, HLA-B, GRIN1, IL18, SLC2A9, PDGFRB, MIR21, PPARGC1A, CYP2C9, HLA-DRB1, CYP2C19, KRAS, TNF, HBB, CRP, GSTT1, CHRNB2, CETP, ACE, KLK3, MSTN, NR3C1,
HLA-DPB1, NOD2, FMR1, CREB1, TCF7L2, CHD7, CDKN2A, JARID2, TNNI3, CXCL8, CYP3A4, TRIM21, TP53, VEGFA, AQP4, HNRNPA2B1, ACAN, TFF3, DRD5, SPP1, COL2A1, CRYAB, ABCC2, COMT, SGCE,
ERBB2, TPH2, ADRB2, NPY1R, F2, NODAL, NOS3, GRIN2A, ABCB1, USP6, HBA1, EN2, ADH1C, F10, CGB3, NTRK3, SERPINE1, MTHFR, DNAAF4, MMP9, ADIPOR2, VASP, CYP21A2, SMAD3, APOE,
GSTM1, SLC6A3, CDC73, PCLO, ICAM1, GSTP1, AMACR, ELAVL2, UBE3A, ARMS2, SLC6A4, PON1, CAMTA1, MAOA, ETV6, EDN1, PDGFRA, CYP3A5, MMP2, NBN, MRE11, CD44, TTC12, DMD, NUP98,
SOD2, HLA-A, SIRT6, SMN1, PPARD, APP, DRD2, DRD4, ACTN3, IL6, ALOX12B, CD38, TPH1, TTR, MIR221, BRAF, BDNF, APOH, MAPT, ANKK1, SNCA, CCNE1, HFE, GRN, TCERG1,
NCAM1, GRID2
